Organism: Mus musculus
Source: MSigDB 2026.2.Mm, Mammalian Phenotype Ontology

Members (291):
Adgrg1, Adgrg6, Adrb2, Aipl1, Apaf1, Arfgef1, Arhgap32, Asah1, Ascl1, Atoh7, Atp2b2, Auts2, Avil, B4gat1, Basp1, Bax, Bdnf, Bhlhe22, Bloc1s2, Bmpr1b, Brinp1, Cacng2, Capza2, Cbs, Ccdc88a,
Cdk14, Cdk5r1, Cdkn1b, Cdkn2c, Celf2, Celsr3, Chd7, Chn1, Chn2, Chst14, Clp1, Cnr1, Cntf, Cntn1, Cpeb4, Crb1, Crppa, Crtac1, Dcc, Dclk1, Dlg5, Dll1, Dlx5, Dmd, Dpysl3,
Dscam, Dync1h1, Ebf2, Efhd1, Efna2, Efnb2, Efnb3, Elavl4, Elp2, Eml1, En1, Enah, Enpp2, Epha4, Epha8, Ephb1, Ephb2, Ephb3, Erbb2, Erbb3, Fbxo45, Ferd3l, Fev, Fezf1, Fezf2,
Fgf13, Fgf2, Fkbp8, Fkrp, Fmr1, Foxa2, Foxc1, Foxg1, Foxp2, Fst, Gap43, Gata3, Gatad2b, Gcm1, Gcm2, Gdap1, Gdf11, Gdpd5, Gli2, Gli3, Gnat2, Gnb1, Gphn, Gpm6a, Gpr34,
Gpr37l1, Gsx2, Hes1, Hes5, Hnrnpa3, Hnrnpab, Hoxa2, Hoxb1, Hoxb13, Hprt1, Hspa5, Hspg2, Id2, Id4, Igf2bp1, Insm1, Itgb8, Jag1, Kdm2a, Kidins220, Kif20b, Kif26a, Kif2a, Kif7, Klf7,
L1cam, Lama1, Lamb2, Lamc1, Lemd2, Lepr, Lhx5, Lhx6, Litchi, Llgl1, Lmx1a, Lnx1, Lrrk2, Map1b, Map3k1, Map3k12, Mapk8ip3, Mapt, Mbd1, Mboat7, Mcph1, Megf8, Mesp2, Met, Mettl14,
Mib1, Mir592, Mmp24, Mnx1, Musk, Mycbp2, Myd88, Ncald, Ncam1, Ncl, Nde1, Nefh, Nefm, Neil3, Nes, Neurod1, Neurog2, Nfia, Ngef, Ngfr, Nkx2-9, Nmnat2, Nos1, Npy1r, Nr1d1,
Nr2e1, Nr2f1, Nr4a3, Nr5a1, Nrg1, Nrn1, Nrp1, Nrp2, Ntf5, Ntn1, Ntrk1, Ntrk2, Numb, Olig3, P2ry2, Pafah1b1, Pak3, Pak4, Pax2, Pax6, Pcnt, Pde4b, Pde6b, Pex10, Pex11b,
Phgdh, Phox2a, Phox2b, Pianp, Pitx2, Plxna3, Plxna4, Plxnb2, Polb, Pomgnt1, Pomgnt2, Prdm8, Prkab1, Prnp, Prokr2, Prpf40b, Prph2, Psen1, Ptbp2, Ptch1, Ptf1a, Ptma, Ptprf, Ptprs, Ptprt,
Pycr2, Ranbp1, Rb1, Rbfox3, Rbl2, Reln, Ret, Rhoq, Robo1, Robo2, Robo3, Ror1, Rora, Rs1, Rtn4, Rtn4r, Sema3a, Sema3f, Sema7a, Sfrp2, Sh2d3c, Shtn1, Silc1, Skor2, Smarca1,
Smpd1, Sox10, Sox11, Sox2, Spg21, Srrm4, Stmn2, Syn3, Syne2, Tamalin, Tbc1d24, Tbx1, Tdo2, Tecr, Tert, Thap1, Thoc2, Tlr2, Tlr4, Tmem161b, Tnik, Trim71, Trim9, Trp53, Trp53bp2,
Ttl, Tubb3, Uchl5, Unc5d, Upf3b, Usp22, Vax1, Vax2, Vit, Wdfy3, Wdr62, Wls, Zbtb18, Zbtb20, Zfp521, Zfyve26

Gene set: MP_ABNORMAL_NEURON_DIFFERENTIATION
abnormal growth or development of the cells of the nervous system that receive, conduct, and transmit impulses
Exact source: MP:0009937
